GO term: CTDK-1 complex
Species: Candida albicans SC5314
Database: Gene Ontology annotations
Description: A positive transcription elongation factor complex that comprises the CDK kinase CTK1 (in budding yeast), Lsk1 (in fission yeast) (corresponding to the Panther PTHR24056:SF39 family), a cyclin and an additional gamma subunit (corresponding to the InterPRO entry IPR024638).
Identifier: GO:0070692
Synonyms: C-terminal domain kinase I complex; CTDK-I complex; Ctk complex
Parent terms: is a cyclin/CDK positive transcription elongation factor complex
Aspect: cellular component
Evidence codes: IBA biological aspect of ancestor

Genes annotated directly (1):
- CAALFM_C210700CA (uncharacterized protein): part of, IBA
